Organism: Homo sapiens
Source: Enrichr library Rummagene signatures
Set type: gene sets mined from supplementary tables of open-access papers
Resource: https://rummagene.com/

Labelled up (528):
MRPL21, SRI, HLA-DRB4, NDUFC2, SOD1, N4BP2L2, ERH, MKKS, TMBIM4, TMEM123, HNRNPK, CACYBP, TMA7, CALM2, FOS, COXFA4, TPRKB, CFP, HSPB1, ZNF706, CFL1, DARS1, TMEM230, GTSF1, ABRACL,
PTGES3, CMTM6, NDUFA6, BUB3, ARPC5, RSRP1, UGP2, DNAJC19, CCT7, ITM2A, TIMMDC1, LSM7, RBMX, SREK1IP1, SMIM3, LDHB, RBIS, STMP1, GSTO1, TXNL1, MAGOH, PCBP1, PA2G4, ACTR3, PSMA1,
HSP90AB1, EIF3M, GADD45GIP1, COA6, KTN1, EIF3D, NDUFA12, H2AZ2, SKIC8, COX14, RSL1D1, PSMB8, SLIRP, HLA-DRB5, MRPL22, LGALS9C, ENSA, XRCC5, LAMP2, H3-5, RAP1BL, MACROH2A1, DDX5, CASP4, DNAJC8,
ATP1B3, MFNG, SMIM24, SUMO2, PIM1, NDUFC2-KCTD14, NEGR1, TEX30, TAF9, DNAJC15, TMEM50A, GLUL, IRF2BP2, POLR2L, CCT2, PPP1CA, RTN4, PHB2, PSMC5, HSP90B1, ATP5MF, NDUFAB1, UBE2V2, PRMT1, LGALS9,
SF3B1, CCT4, ANAPC11, MTIF3, H3-3A, COX6B1, PCNA, ETFB, RANBP1, PDCD5, ITM2B, UCP2, COX20, GTF2H5, SON, OCIAD1, SNX3, NOP10, LSM3, HEXA, NDUFB4, SRSF5, BIN2, TMEM147, MRPS15,
HSP90AB3P, RAP1B, EMP3, DDX17, EGFL7, DENND10P1, ARF4, SEPTIN7, PRSS57, EID1, FKBP2, ATP5F1C, LITAF, IGLL1, MDH1, CBX3, SVIP, SF3B6, TRAPPC1, ETFA, LGALS9B, VDAC2, BRK1, SDHC, CD69,
NDUFA13, PSMB2, NDUFA3, MRPL36, PFDN4, BST2, RTF1, NONO, ATP5MK, HNRNPU, SNRPD3, GTF3C6, DNAJA1, COX17, CNOT2, PSMB6, DENND10, CD47, FDPS, CIAO2A, COX7A2, YWHAQ, SERPING1, DBI, SAP18,
PAPOLA, MRPL18, GNAS, NDUFB5, MDH2, EMC4, AUP1, ACAT1, PYM1, IMPDH2, RAC2, VDAC1, MPP1, TIMM8B, PGK1, CD99, PDLIM1, SEC61G, PSME2, MRPS21, UBB, SCP2, TMED10, RNASEH2B, HNRNPH3,
CALCOCO2, MORF4L1, VIM, RHOA, UQCRC2, HMGN1, HGF, IL2RG, UQCRQ, HNRNPCL1, CIB1, SUMO1, MYDGF, ANXA1, DHRS7, PNKD, ROMO1, EIF6, HSD17B11, CASP5, ACP1, PDIA3, GHITM, B2M, RBX1,
PRDX3, HSP90B2P, TBCB, IGLL5, GTF3A, MBOAT7, EEF1E1, GMFG, PSMB5, HNRNPA0, CAPG, CD53, UQCR11, TPI1, ATP5PO, TCP1, PPT1, DPY30, PSMA3, DDX18, VKORC1, PDIA6, CNPY2, HNRNPF, XRCC6,
RPL36A, IGFBP7, ACTR2, BCAP31, AKR1C3, CWC15, SEC61B, RSL24D1, ANXA2, NMI, FDFT1, PSMD4, BNIP2, UQCR10, NHP2, RPS26, ATP5PB, NIPSNAP3A, ADI1, OSTC, SRSF7, CCT5, VPS29, CTSC, ENO1,
PSMA2, SSBP1, S100A10, DYNLL1, PTTG1IP, RAN, NDUFS2, MED4, UBE2E1, LEPROTL1, TXN, SELENOF, S100B, COMMD7, ECH1, TMED9, NBDY, RNF7, GDI2, CD96, POLR2E, MRPL57, HLA-DRB1, SKP1, FAM32A,
NAA38, LAT2, CALHM6, ARPC1B, FKBP1C, YBX1, SH3BGRL, ST13P4, HNRNPM, MICOS10, OST4, VPREB1, CCT8, GYPC, SLC38A2, SYPL1, LUC7L3, COX7A2P2, KLF6, ELOC, HADHB, LGALS1, CLEC11A, EIF5B, RPN2,
RPL36AL, CCNG1, C1QTNF4, EIF4A2, SUB1, TRMT112, NDUFS4, ARL6IP5, CYC1, TUBA1B, PEBP1, COX7B, RGS10, EMC3, EIF3H, MRPL27, DAZAP2, CKLF, ZNF207, CD44, MRPL13, ZCRB1, LY6E, NIPSNAP3B, TMEM59,
LSM4, SEC62, CD38, TMA7B, EIF1AX, COA3, ATP5MC1, EXOSC8, CD3D, HNRNPCL4, SERBP1, H2AZ1, HSPD1, CAT, SEPTIN6, CAPZB, ATP6V0E1, POMP, SARAF, ST13, TMCO1, CCNDBP1, TMBIM6, LAMTOR2, ORMDL1,
NDUFB6, LAPTM4A, RAB11A, CD33, MRPL51, MRPS18C, STMN1, SERPINB6, SNRPGP15, CCT3, HSPA5, SNRPC, RAB1A, UBE2N, POLE4, COPS9, PCMT1, CD52, MYL12B, ARPC2, UBE2D3, ADA, JTB, AIF1, NUDT5,
PSMA4, PFDN2, GTF2A2, LMAN2, COMMD3, AKR1C1, IER3IP1, MRPL41, RPS21, RTRAF, CAMTA1, TPM4, NDUFA1, BAX, DUT, EIF3I, UBE2NL, CCT6A, UROD, TNFSF13B, HSPE1, SNRPD1, CAP1, EIF1AY, PIN4,
EIF2S2, EAF2, NDUFB8, FKBP3, ATP5F1A, HMGN3, MRPL16, SNRPE, HSBP1, ILF2, PSMB7, TUBA1A, VMP1, MOB1A, ATP5ME, RPS26P11, PRDX4, XBP1, AKR1C4, GUK1, PTRHD1, TXNDC17, HCK, SFT2D1, ANXA2P2,
VAPA, SPINT2, SNRPG, LSM5, COMMD1, HNRNPC, VPS35, COX7A2L, RPS27L, ITGAE, AKR1A1, MRPL24, ARL6IP1, NDUFB2, CD34, ANXA7, APEX1, DYNC1I2, CD164, ATP5MC3, TAGLN2, PRDX1, ARHGAP15, RNASET2, SSU72,
CDC123, MRPL1, ECHS1, FKBP1A, YWHAE, NCOA4, RPAIN, SELENOW, PSMB1, SMDT1, MYL12A, HNRNPCL2, CSDE1, HLA-DRB3, COX6C, TRAPPC3, TTC1, DGUOK, SNRPF, HPGDS, UPF2, ATP5IF1, UBE2L6, HLA-DMA, SNX2,
SRSF3, VDAC3, ATP6V1G1, CYCS, ADRM1, RBM3, MMADHC, UBL5, SPCS2, NDUFB1, COMMD6, ELOVL1, NUTF2, CARD19, AK6, UBC, NDUFA8, PYURF, DYNLRB1, SIGLEC6, NPM1, AKR1C2, ZFP36L2, NUDC, THYN1,
RPA3, ST13P5, ATP5PF

Gene list: PMC7517826-13045 2020 941 MOESM17 ESM.xlsx-Supplementary Table 10-Supplementary Table 10 The Up- And Down-Regulated Genes In P20-Post Compared To The P20-Pre
Study: PMC7517826
